Organism: Homo sapiens
Source: Enrichr library Orphanet Augmented 2021
Set type: genes associated with a disease
Resource: http://www.orphadata.org/

Genes (102):
ADAMTSL1 AMOTL2 ANTXR1 ARMC9 ARNT2 ARSJ AXL BDNF BICC1 BMPR1B BOC C8orf48 CACNA2D1 CAP2 CC2D2A CCDC80 CCN1 CDH11 CFAP300 CHST3 COL12A1 COL8A1 DCBLD2 DDAH1 DNAH5
DOCK7 DSEL DZIP1 EFEMP1 EFNA5 EGFR EML1 ENAH ENOX1 EPHA5 FAM171B FBXL7 FERMT2 FGF1 FIBIN FIGN FMN2 FRMD6 FSTL1 GDF5 GLI3 GLRB GNG12 GPR161 GPX8
GXYLT2 IFT22 IFT81 KCNK2 LARP6 LIFR LOX LRRC49 MAP1B MEIS3 MMP16 MPDZ MXRA7 MYO10 NCKAP1 NFIB NLGN1 PAPPA PARVA PLOD2 PRICKLE2 PRKAA2 PRKD1 PRRX1 PTPN14
PYGO1 RASSF8 RBMS3 RGS4 RND3 RNF150 SCARA3 SERTAD4 SIX4 SLC16A2 SLIT2 SNAI2 SPOCK1 SRGAP1 STC1 SYNC TENM3 TGFB2 TMEM47 TNC TRAM1L1 TTLL7 TUSC3 VEGFC WWTR1
ZFHX4 ZNF462

Gene list: Acromesomelic dysplasia, Grebe type ORPHA:2098
